PD233273
Homo sapiens, Probes & Drugs

Targets (9):
- ALOX15 (arachidonate 15-lipoxygenase): biochemical pActivity 4.4
- CYP2C19 (cytochrome P450 family 2 subfamily C member 19): biochemical pActivity 5.5
- CYP2C9 (cytochrome P450 family 2 subfamily C member 9): biochemical pActivity 5.55
- CYP3A4 (cytochrome P450 family 3 subfamily A member 4): biochemical pActivity 4.45
- KDM4E (lysine demethylase 4E): biochemical pActivity 4.4
- KMT2A (lysine methyltransferase 2A): biochemical pActivity 4.7
- MAPT (microtubule associated protein tau): biochemical pActivity 5.0
- MEN1 (menin 1): biochemical pActivity 4.7
- NPSR1 (neuropeptide S receptor 1): biochemical pActivity 5.0
